Organism: Drosophila melanogaster
Source: FlyEnrichr library GO Biological Process 2018
Set type: genes annotated to a Gene Ontology biological process

Genes (116):
- Alk (Anaplastic lymphoma kinase)
- AMPKalpha (AMP-activated protein kinase alpha subunit)
- aPKC (atypical protein kinase C)
- Asator (asator)
- aurB (aurora B)
- Btk (Bruton tyrosine kinase)
- Bub1 (Bub1 kinase)
- BubR1 (Bub1-related kinase)
- Cam (Calmodulin)
- CaMKII (Calcium/calmodulin-dependent protein kinase II)
- Cdk1 (Cyclin-dependent kinase 1)
- Cdk2 (Cyclin-dependent kinase 2)
- Cdk4 (Cyclin-dependent kinase 4)
- Cdk5 (Cyclin-dependent kinase 5)
- Cdk7 (Cyclin-dependent kinase 7)
- Cdk8 (Cyclin-dependent kinase 8)
- Cdk9 (Cyclin-dependent kinase 9)
- CG12069 (uncharacterized protein)
- CG12289 (uncharacterized protein)
- CG1271 (uncharacterized protein)
- CG13369 (uncharacterized protein)
- CG13850 (uncharacterized protein)
- CG17528 (uncharacterized protein)
- CG3008 (uncharacterized protein)
- CG31140 (uncharacterized protein)
- CG31145 (uncharacterized protein)
- CG42366 (uncharacterized protein)
- CG5790 (uncharacterized protein)
- CG7156 (uncharacterized protein)
- CG7236 (uncharacterized protein)
- CG9222 (uncharacterized protein)
- CIA30 (Complex I intermediate-associated protein, 30 kDa)
- CkIalpha (Casein kinase Ialpha)
- CkIIbeta (Casein kinase II beta subunit)
- CkIIbeta2 (Casein kinase II beta2 subunit)
- Csk (C-terminal Src kinase)
- dco (discs overgrown)
- Ddr (Discoidin domain receptor)
- dnk (deoxyribonucleoside kinase)
- Doa (Darkener of apricot)
- dop (drop out)
- Drak (Death-associated protein kinase related)
- Dref (DNA replication-related element factor)
- Dyrk2 (Dual-specificity tyrosine phosphorylation-regulated kinase 2)
- eas (easily shocked)
- Eph (Eph receptor tyrosine kinase)
- Etfb (Electron transfer flavoprotein beta subunit)
- FER (FER tyrosine kinase)
- fwd (four wheel drive)
- GckIII (Germinal centre kinase III)
- Gcn2 (Gcn2)
- gek (genghis khan)
- Gk1 (Glycerol kinase 1)
- Gk2 (Glycerol kinase 2)
- Gnptab (N-acetylglucosamine-1-phosphate transferase subunits alpha and beta)
- Gprk1 (G protein-coupled receptor kinase 1)
- Gprk2 (G protein-coupled receptor kinase 2)
- gskt (gasket)
- gwl (greatwall)
- hep (hemipterous)
- Ilk (Integrin linked kinase)
- InR (Insulin-like receptor)
- Ire1 (Inositol-requiring enzyme-1)
- JIL-1 (JIL-1 kinase)
- LIMK1 (LIM domain kinase 1)
- lok (loki)
- Madm (MLF1-adaptor molecule)
- mbt (mushroom bodies tiny)
- mei-41 (meiotic 41)
- Mkk4 (MAP kinase kinase 4)
- Mos (Mos oncogene)
- Mps1 (Monopolar spindle 1)
- msn (misshapen)
- Mulk (Multi-substrate lipid kinase)
- Nak (Numb-associated kinase)
- Nek2 (Nek2)
- ninaC (neither inactivation nor afterpotential C)
- Nrk (Neurospecific receptor kinase)
- Nuak (Nuak family kinase)
- Pak3 (Pak3)
- PEK (pancreatic eIF-2alpha kinase)
- Pgk (Phosphoglycerate kinase)
- PhKgamma (Phosphorylase kinase gamma)
- Pink1 (PTEN-induced putative kinase 1)
- PIP5K59B (Phosphatidylinositol 4-phosphate 5-kinase 59B)
- Pitslre (pitslre)
- Pka-C1 (Protein kinase, cAMP-dependent, catalytic subunit 1)
- Pka-C2 (Protein kinase, cAMP-dependent, catalytic subunit 2)
- Pka-C3 (Protein kinase, cAMP-dependent, catalytic subunit 3)
- PKD (Protein Kinase D)
- Pkn (Protein kinase N)
- polo (polo)
- Prp4k (Pre-mRNA processing factor 4 kinase)
- put (punt)
- Pvr (PDGF- and VEGF-receptor related)
- Rok (Rho kinase)
- Ror (Ror)
- S6kII (Ribosomal protein S6 kinase II)
- S6KL (S6 Kinase Like)
- SAK (Sak kinase)
- Shark (SH2 ankyrin repeat kinase)
- Slik (Sterile20-like kinase)
- Snrk (SNF related kinase)
- sqa (spaghetti-squash activator)
- Src42A (Src oncogene at 42A)
- Srpk79D (Serine-arginine protein kinase at 79D)
- Taf1 (TBP-associated factor 1)
- Takl2 (Tak1-like 2)
- Tao (Tao)
- Tcs5 (Threonyl-carbamoyl synthesis 5)
- tefu (telomere fusion)
- mTor (mechanistic Target of rapamycin)
- tor (torso)
- trc (tricornered)
- Wee1 (Wee1 kinase)
- wts (warts)

Gene list: Fak
